Relations of Homo sapiens PCGF1 in MSigDB transcription factor motif sets, through Pathway Commons

PCGF1 has its expression controlled by AR; CEBPA; ELK1; FOXN1; GABPA; GABPB2; GTF3A; MYOD1; NF1; NHLH1; NRF1; OR5I1; RFX1; SP1; TCF3; ZEB1.